Onecut2
Mus musculus, miEAA, miRTarBase mature

microRNAs (19):
mmu-miR-1187, mmu-miR-1192, mmu-miR-1198-5p, mmu-miR-126a-5p, mmu-miR-15a-5p, mmu-miR-202-5p, mmu-miR-218-5p, mmu-miR-3092-3p, mmu-miR-335-3p, mmu-miR-421-3p, mmu-miR-466a-5p, mmu-miR-466d-5p, mmu-miR-466e-5p, mmu-miR-466i-5p, mmu-miR-466k, mmu-miR-466l-5p, mmu-miR-466p-5p, mmu-miR-495-3p, mmu-miR-511-3p
